Organism: Homo sapiens
Source: CellMarker 2.0
Tissue: Blood
Condition: normal

Marker genes (24):
- BDCA-4: review (PMID 31156637)
- CCR7 (C-C motif chemokine receptor 7): review (PMID 31156637)
- CD34 (CD34 molecule): experiment (PMID 34531370)
- CD4 (CD4 molecule): experiment (PMID 30894665)
- CD45RA: experiment (PMID 32709840); review (PMID 31156637)
- CLEC4C (C-type lectin domain family 4 member C): reported as BDCA-2, BDCA2; experiment (PMID 30894665, 32114394, 32966789); review (PMID 31156637)
- GATA2 (GATA binding protein 2): experiment (PMID 34531370)
- GZMB (granzyme B): experiment (PMID 32723919)
- HLA-DR: experiment (PMID 30873150, 30885223, 30894665, 32709840)
- HLADR: experiment (PMID 31681279)
- IL3RA (interleukin 3 receptor subunit alpha): reported as CD123; experiment (PMID 30885223, 30894665, 31130961, 31338093, 31681279, 32709840, 32723919, 33352111, 34128959); review (PMID 31156637)
- IRF7 (interferon regulatory factor 7): experiment (PMID 30894665)
- IRF8 (interferon regulatory factor 8): experiment (PMID 33352111)
- ITGAX (integrin subunit alpha X): experiment (PMID 30873150)
- ITM2C (integral membrane protein 2C): experiment (PMID 32114394, 32723919)
- JCHAIN (joining chain of multimeric IgA and IgM): experiment (PMID 33352111)
- LILRA4 (leukocyte immunoglobulin like receptor A4): reported as ILT7; experiment (PMID 30894665, 32114394, 33472616, 34521850)
- MPEG1 (macrophage expressed 1): experiment (PMID 33352111)
- MZB1 (marginal zone B and B1 cell specific protein): experiment (PMID 32114394)
- NRP1 (neuropilin 1): reported as BDCA4; experiment (PMID 30894665)
- SERPINF1 (serpin family F member 1): experiment (PMID 32723919)
- TCF4 (transcription factor 4): experiment (PMID 30894665, 34128959)
- TLR7 (toll like receptor 7): experiment (PMID 30894665)
- TLR9 (toll like receptor 9): experiment (PMID 30894665)

Cell type: Plasmacytoid dendritic cell(pDC), Blood
Cell Ontology: CL:0000784
Papers: Sex Differences in Older Adults' Immune Responses to Seasonal Influenza Vaccination. Frontiers in immunology 2019 (PMID 30873150) | Expansion and activation of distinct central memory T lymphocyte subsets in complex regional pain syndrome. Journal of neuroinflammation 2019 (PMID 30885223) | Biology and prognostic impact of clonal plasmacytoid dendritic cells in chronic myelomonocytic leukemi. Leukemia 2019 (PMID 30894665) | Mass Cytometry Identifies Distinct Subsets of Regulatory T Cells and Natural Killer Cells Associated With High Risk for Type 1 Diabetes. Frontiers in immunology 2019 (PMID 31130961) | Human Dendritic Cell Subsets, Ontogeny, and Impact on HIV Infection. Frontiers in immunology 2019 (PMID 31156637) | Candidate Markers for Stratification and Classification in Rheumatoid Arthritis. Frontiers in immunology 2019 (PMID 31338093) | Characterization of Phenotypes and Functional Activities of Leukocytes From Rheumatoid Arthritis Patients by Mass Cytometry. Frontiers in immunology 2019 (PMID 31681279) | Single-cell transcriptomics of blood reveals a natural killer cell subset depletion in tuberculosis. EBioMedicine 2020 (PMID 32114394)
